Organism: Mus musculus
Source: miEAA, GO Annotations indirect mature

microRNAs (39):
- mmu-miR-30e-5p
- mmu-miR-3471
- mmu-miR-362-3p
- mmu-miR-142a-3p
- mmu-miR-466l-3p
- mmu-miR-466i-3p
- mmu-miR-466f-3p
- mmu-miR-467f
- mmu-miR-3961
- mmu-miR-582-3p
- mmu-miR-139-5p
- mmu-miR-664-3p
- mmu-miR-5112
- mmu-miR-1952
- mmu-miR-344d-3p
- mmu-miR-1912-3p
- mmu-miR-17-5p
- mmu-miR-210-3p
- mmu-miR-344e-3p
- mmu-miR-340-5p
- mmu-miR-125b-1-3p
- mmu-miR-410-3p
- mmu-miR-669a-3-3p
- mmu-miR-669o-3p
- mmu-miR-298-5p
- mmu-miR-362-5p
- mmu-miR-126a-5p
- mmu-miR-7b-5p
- mmu-miR-216a-5p
- mmu-miR-669a-3p
- mmu-miR-181a-5p
- mmu-miR-669f-3p
- mmu-miR-709
- mmu-miR-125a-3p
- mmu-miR-1955-5p
- mmu-miR-503-5p
- mmu-miR-425-5p
- mmu-miR-329-3p
- mmu-miR-3473c

microRNA set: androgen metabolic process (GO:0008209)
